von Willebrand disease type 2M
Homo sapiens, GenCC gene-disease validity submissions

Identifier: MONDO:0015630

Genes (1):
- VWF (von Willebrand factor): supportive (autosomal dominant, Orphanet) PMID:20301765
